Organism: Homo sapiens
Source: Human Reference Atlas ASCT+B tables
Organ: allen brain
References: Siletti, Kimberly et al. 2022. "Transcriptomic diversity of cell types across the adult human brain." bioRxiv. https://doi.org/10.1101/2022.10.12.511898; https://doi.org/10.1101/2022.10.12.511898

Gene markers (2):
- COL5A3 (collagen type V alpha 3 chain)
- LINC01727 (long independently transcribed non-coding RNA 1727)

Cell type: Astro_52, allen brain
Located in: cerebral cortex
